BIOCARTA_EPONFKB_PATHWAY
Rattus norvegicus, MSigDB C2, Enrichment Map gene sets

Note: members projected from human orthologs

Genes (11):
- Arnt (aryl hydrocarbon receptor nuclear translocator)
- Cdkn1a (cyclin-dependent kinase inhibitor 1A)
- Epo (erythropoietin)
- Epor (erythropoietin receptor)
- Grin1 (glutamate ionotropic receptor NMDA type subunit 1)
- Hif1a (hypoxia inducible factor 1 subunit alpha)
- Jak2 (Janus kinase 2)
- Nfkb1 (nuclear factor kappa B subunit 1)
- Nfkbia (NFKB inhibitor alpha)
- Rela (RELA proto-oncogene, NF-kB subunit)
- Sod2 (superoxide dismutase 2)
